microRNA set: PUS10
Species: Homo sapiens
Database: miEAA, miRTarBase mature

microRNAs (16):
hsa-miR-1307-3p hsa-miR-4423-5p hsa-miR-6499-3p hsa-miR-4638-5p hsa-miR-5586-3p hsa-miR-367-5p hsa-miR-216b-3p hsa-miR-4695-3p hsa-miR-5693 hsa-miR-744-3p hsa-miR-3622b-5p hsa-miR-6501-5p hsa-miR-1208 hsa-miR-143-5p hsa-miR-342-3p hsa-miR-335-5p
